severe global developmental delay
Homo sapiens, Harmonizome dataset HPO Gene-Disease Associations

A severe delay in the achievement of motor or mental milestones in the domains of development of a child. (Human Phenotype Ontology, HP_0011344)

Link: http://compbio.charite.de/hpoweb/showterm?id=HP:0011344
Set type: phenotype
Association: gene-phenotype associations by mapping disease genes to disease phenotypes
Measurement: association by data aggregation

Genes (27):
PEX10, DPM1, SLC16A2, LIAS, STAMBP, BUB1B, MECP2, STXBP1, TSEN54, NTRK2, ZNF335, DYRK1A, NIN, POMGNT1, PEX3, ARX, GLUL, GNPTAB, ACO2, PEX16, RNASEH2A, ACOX1, RNASET2, ADSL, RNASEH2C,
RAB3GAP2, FIG4
